Disease: Charcot-Marie-Tooth disease type 1C
Species: Homo sapiens
Database: Rat Genome Database disease ontology annotations
Description: A Charcot-Marie-Tooth disease type 1 that has material basis in heterozygous mutation in the LITAF gene on chromosome 16p13.
Identifier: DOID:0110151
Synonyms: Charcot-Marie-Tooth disease, demyelinating, type 1C; CHARCOT-MARIE-TOOTH DISEASE, TYPE IC; Charcot-Marie-Tooth neuropathy, type 1C; CMT1C; CMT, slow nerve conduction type C; hereditary motor and sensory neuropathy type 1C
Parent terms: is a Charcot-Marie-Tooth disease type 1; is a autosomal dominant disease
Evidence codes: EXP inferred from experiment; IAGP association of genotype and phenotype; ISS sequence or structural similarity

Genes annotated directly (1):
- LITAF (lipopolysaccharide induced TNF factor): EXP from CTD; IAGP from ClinVar; IAGP from OMIM; 14 more
